Organism: Homo sapiens
Source: Harmonizome dataset HPO Gene-Disease Associations
Set type: phenotype
Association: gene-phenotype associations by mapping disease genes to disease phenotypes
Measurement: association by data aggregation

Genes (66):
- ARVCF (ARVCF delta catenin family member)
- BAZ1B (bromodomain adjacent to zinc finger domain 1B)
- BCR (BCR activator of RhoGEF and GTPase)
- BLM (BLM RecQ like helicase)
- BMP2 (bone morphogenetic protein 2)
- BRAF (B-Raf proto-oncogene, serine/threonine kinase)
- CHD7 (chromodomain helicase DNA binding protein 7)
- CLIP2 (CAP-Gly domain containing linker protein 2)
- COL11A1 (collagen type XI alpha 1 chain)
- COL11A2 (collagen type XI alpha 2 chain)
- COL2A1 (collagen type II alpha 1 chain)
- COMT (catechol-O-methyltransferase)
- CRKL (CRK like proto-oncogene, adaptor protein)
- DHODH (dihydroorotate dehydrogenase (quinone))
- EBP (EBP cholestenol delta-isomerase)
- ELN (elastin)
- ESCO2 (establishment of sister chromatid cohesion N-acetyltransferase 2)
- FGFR2 (fibroblast growth factor receptor 2)
- FGFR3 (fibroblast growth factor receptor 3)
- GORAB (golgin, RAB6 interacting)
- GP1BB (glycoprotein Ib platelet subunit beta)
- GTF2I (general transcription factor IIi)
- GTF2IRD1 (GTF2I repeat domain containing 1)
- HIRA (histone cell cycle regulator)
- KIF7 (kinesin family member 7)
- KRAS (KRas proto-oncogene, GTPase)
- LIMK1 (LIM domain kinase 1)
- LRP4 (LDL receptor related protein 4)
- MAP2K1 (mitogen-activated protein kinase kinase 1)
- MAP2K2 (mitogen-activated protein kinase kinase 2)
- MAPK1 (mitogen-activated protein kinase 1)
- MED12 (mediator complex subunit 12)
- NDP (norrin cystine knot growth factor NDP)
- NECTIN1 (nectin cell adhesion molecule 1)
- NF1 (neurofibromin 1)
- NOTCH2 (notch receptor 2)
- OFD1 (OFD1 centriole and centriolar satellite protein)
- PEPD (peptidase D)
- PIK3R1 (phosphoinositide-3-kinase regulatory subunit 1)
- POLR1C (RNA polymerase I and III subunit C)
- POLR1D (RNA polymerase I and III subunit D)
- PYCR1 (pyrroline-5-carboxylate reductase 1)
- RAB3GAP1 (RAB3 GTPase activating protein catalytic subunit 1)
- RAB3GAP2 (RAB3 GTPase activating non-catalytic protein subunit 2)
- RAB40AL (RAB40A like)
- RFC2 (replication factor C subunit 2)
- RNU4ATAC (RNA, U4atac small nuclear)
- SCARF2 (scavenger receptor class F member 2)
- SEMA3E (semaphorin 3E)
- SF3B4 (splicing factor 3b subunit 4)
- SLC16A2 (solute carrier family 16 member 2)
- SLC2A10 (solute carrier family 2 member 10)
- SLC6A8 (solute carrier family 6 member 8)
- SLCO5A1 (solute carrier organic anion transporter family member 5A1)
- SULF1 (sulfatase 1)
- TAT (tyrosine aminotransferase)
- TBL2 (transducin beta like 2)
- TBX1 (T-box transcription factor 1)
- TBX22 (T-box transcription factor 22)
- TCOF1 (treacle ribosome biogenesis factor 1)
- TGFBR1 (transforming growth factor beta receptor 1)
- TGFBR2 (transforming growth factor beta receptor 2)
- UFD1 (ubiquitin recognition factor in ER associated degradation 1)
- UPF3B (UPF3B regulator of nonsense mediated mRNA decay)
- VPS13B (vacuolar protein sorting 13 homolog B)
- ZDHHC9 (zDHHC palmitoyltransferase 9)

Set: abnormality of the zygomatic bone
An abnormality of the zygomatic bone. (Human Phenotype Ontology, HP_0010668)
Link: http://compbio.charite.de/hpoweb/showterm?id=HP:0010668
